Organism: Homo sapiens
Source: Human Phenotype Ontology gene annotations

Genes with this phenotype in their diseases (2):
- CPT2 (carnitine palmitoyltransferase 2): carnitine palmitoyl transferase II deficiency, neonatal form (OMIM:608836, 1/1)
- HMGCL (3-hydroxy-3-methylglutaryl-CoA lyase): 3-hydroxy-3-methylglutaric aciduria (ORPHA:20, frequent)

Further genes annotated to more specific terms (194):
ABCG5, ABCG8, ABHD5, ACAD9, ACADM, ACADS, ACADVL, ACOX1, ACSL5, ADK, AGPAT2, AKR1D1, AKT2, ALDOB, ALMS1, APOB, APOE, ARL6, ARMC5, ATP6AP1, ATP6AP2, ATP7B, BBIP1, BBS1, BBS10,
BBS12, BBS2, BBS4, BBS5, BBS7, BBS9, BCS1L, BLM, BSCL2, CARS2, CASZ1, CAV1, CAVIN1, CBS, CEP19, CEP290, CFAP418, CIDEC, CLPB, COA8, COX10, COX15, COX6B1, CPT1A, CYP19A1,
CYP7A1, DDOST, DEF6, DGUOK, DHCR7, DNAJC19, DNM1L, DOCK2, DPM1, EARS2, ETFA, ETFB, ETFDH, FARSA, FARSB, FASTKD2, FBP1, FOCAD, GABRD, GNAS, GNB2, GPD1, GUK1, HADH, HADHA,
HADHB, HEPACAM, HMGCS2, HNF1B, HNRNPA1, HNRNPA2B1, HSD17B4, HSPG2, IARS1, IFIH1, IFT172, IFT27, IFT74, JKAMP, KCNAB2, KDM1A, KMT2B, LARS1, LDLR, LDLRAP1, LIG3, LIPA, LIPE, LMNA, LMNB2,
LRPPRC, LUZP1, LYRM4, LZTFL1, MARS1, MCCC1, MICOS13, MKKS, MKS1, MMP23B, MPV17, MRPL3, MRPL44, MRPS7, MT-TN, MT-TS1, MTTP, MTX2, NAA10, NDUFAF1, NEUROG3, NFS1, NGLY1, NPHP1, NSMCE2,
PCK1, PCK2, PCSK9, PCYT1A, PDPN, PGM1, PHKA2, PHKG2, PIGA, PLAAT3, PLIN1, PMM2, PNPLA2, POLD1, POLG, POLG2, POLR3A, PPARG, PRDM16, PRKCZ, PSKH1, PSMD12, PTEN, PTRH2, RERE,
RINT1, RMND1, RNU7-1, RRM2B, SAR1B, SCAPER, SCLT1, SCO1, SCO2, SDCCAG8, SGSM3, SKI, SLC22A5, SLC25A13, SLC25A20, SLC37A4, SLC40A1, SPEN, SPTBN1, SUCLG1, SURF1, TACO1, TAFAZZIN, TARS2, TBX1,
TFAM, TKFC, TOMM7, TRAPPC11, TRIM32, TRMU, TTC8, TYMP, UBE4B, UNC45A, VCP, VMA12, VPS33A, VPS4A, WAS, WDPCP, XRCC4, YARS1, ZPR1

Phenotype: Lipid accumulation in hepatocytes
Identifier: HP:0006561
Parent terms: is a Storage in hepatocytes
Child terms with annotated genes: Hepatic steatosis (187); Increased hepatocellular lipid droplets (12)
